# modulation of process of another organism

Organism: Arabidopsis thaliana
Source: Gene Ontology annotations
Aspect: biological process
Evidence codes: IEA electronic annotation

A process in which an organism effects a change in a biological process in another organism.

Genes annotated directly: involved in, IEA (4):
- AT2G15010 (Plant thionin)
- THI2.2 (thionin 2.2)
- THI2.1 (thionin 2.1)
- AT1G66100 (Plant thionin)

Further genes annotated to more specific terms (3):
AT1G80280, GDU3, P58IPK

Identifier: GO:0035821
Synonyms: modification of morphology or physiology of other organism; modulation of process of other organism
Parent terms: is a biological process involved in interspecies interaction between organisms
Child terms with annotated genes: symbiont-mediated perturbation of host process (1); host-mediated perturbation of symbiont process (2)
